MP_ABNORMAL_AUDITORY_BULLA_MORPHOLOGY
Mus musculus, MSigDB 2026.2.Mm, Mammalian Phenotype Ontology

any structural anomaly of the hollow bony structure on the ventral, posterior portion of the skull that encloses parts of the middle and inner ear; in most species, it is formed by the tympanic part of the temporal bone

Exact source: MP:0030160

Members (7):
Ank, Crkl, Eya1, Fgfr1, Isl1, Lmna, Pax8
